Organism: Mus musculus
Source: Alliance of Genome Resources curated wild-type expression (part 2 of 11)
Aspect: anatomical structure
Further genes annotated only to more specific terms: 519

Genes expressed here, continued:
- B930093H17Rik: (TS28, RNA in situ) PMID:15226823
- Baalc: (TS28, RNA in situ) PMID:16602821
- Babam2: (TS28, RNA in situ) PMID:16602821; (TS23, RNA in situ) PMID:16602821
- Bacc1: (TS28, knock-in reporter) PMID:24194600
- Bach1: (TS28, knock-in reporter) PMID:24194600; (TS22, RNA in situ) PMID:14681479
- Bad: (TS28, RT-PCR)
- Bag1: (TS28, RT-PCR)
- Bag3: (TS28, knock-in reporter) PMID:24194600
- Bahcc1: (TS28, RNA in situ) PMID:16602821; (TS23, RNA in situ) PMID:16602821
- Baiap2: (TS28, RNA in situ) PMID:16602821; (TS23, RNA in situ) PMID:16602821
- Bak1: (TS28, RT-PCR); (TS28, RNase protection) PMID:11278671
- Bambi: (TS22, RNA in situ) PMID:14681479; (TS28, knock-in reporter) PMID:24194600
- Barhl1: (TS28, immunohistochemistry) PMID:15044550; (TS27, RNA in situ) PMID:15618518; 3 more
- Barhl2: (TS27, RNA in situ) PMID:14998930
- Barx1: (TS27, RNA in situ) PMID:15618518
- Bax (BCL2-associated X protein): (TS28, RNA in situ) PMID:16602821; (TS28, RT-PCR); 1 more
- Baz1b: (TS23, RNA in situ) PMID:16602821; (TS28, RNA in situ) PMID:16602821
- Baz2a: (TS23, RNA in situ) PMID:16602821; (TS28, RNA in situ) PMID:15226823; 1 more
- Bbc3: (TS28, RNA in situ) PMID:16602821; (TS28, RT-PCR) PMID:24013501
- Bbox1: (TS28, knock-in reporter) PMID:24194600
- Bbs1: (TS23, RNA in situ) PMID:16602821; (TS28, RNA in situ) PMID:16602821
- Bbs2: (TS23, RNA in situ) PMID:16602821; (TS28, RNA in situ) PMID:15226823; 1 more
- Bbs4 (Bardet-Biedl syndrome 4): (TS28, knock-in reporter) PMID:24194600; (TS28, RNA in situ) PMID:16602821; 1 more
- Bbs7 (Bardet-Biedl syndrome 7): (TS28, knock-in reporter) PMID:24194600; (TS23, RNA in situ) PMID:16602821; 1 more
- Bbs9: (TS28, RT-PCR) PMID:23055939
- Bbx: (TS27, RNA in situ) PMID:15618518
- BC005537: (TS28, RNA in situ) PMID:16602821; (TS23, RNA in situ) PMID:16602821
- BC006965: (TS28, RNA in situ) PMID:16602821; (TS23, RNA in situ) PMID:16602821
- BC031181: (TS23, RNA in situ) PMID:16602821; (TS28, RNA in situ) PMID:16602821
- Bcan: (TS22, RNA in situ) PMID:14681479; (TS22, RNA in situ) PMID:17953485
- Bcar1: (TS28, RT-PCR) PMID:16687575; (TS28, RT-PCR); 8 more
- Bcas2: (TS23, RNA in situ) PMID:16602821; (TS28, RNA in situ) PMID:16602821
- Bcat1: (TS24, RNA in situ) PMID:17150414; (TS22, RNA in situ) PMID:17150414
- Bcat2: (TS22, RNA in situ) PMID:14681479
- Bche: (TS22, RNA in situ) PMID:14681479
- Bckdhb: (TS22, RNA in situ) PMID:14681479
- Bcl10: (TS23, RNA in situ) PMID:16602821; (TS28, RNA in situ) PMID:16602821
- Bcl11a: (TS28, RT-PCR) PMID:10757802; (TS22, RNA in situ) PMID:15465497; 1 more
- Bcl11b: (TS23, RNA in situ) PMID:16602821; (TS22, RNA in situ) PMID:15465497
- Bcl2: (TS25, western) PMID:7753802; (TS28, RT-PCR); 2 more
- Bcl2l1: (TS28, RT-PCR); (TS25, western) PMID:7753802; 1 more
- Bcl2l2: (TS23, RNA in situ) PMID:16602821; (TS28, RT-PCR); 1 more
- Bcl6: (TS23, RNA in situ) PMID:16602821; (TS28, RNA in situ) PMID:16602821; 1 more
- Bcl7b: (TS28, knock-in reporter) PMID:24194600
- Bcl9: (TS23, RNA in situ) PMID:21267068
- Bclaf1: (TS23, RNA in situ) PMID:16602821; (TS28, RNA in situ) PMID:16602821
- Bclaf3: (TS28, RNA in situ) PMID:16602821; (TS23, RNA in situ) PMID:16602821
- Bco1: (TS22, RNA in situ) PMID:14681479
- Bcr: (TS28, RT-PCR) PMID:14614146
- Bcs1l: (TS28, knock-in reporter) PMID:24194600
- Bdh1: (TS22, RNA in situ) PMID:14681479
- Bdkrb1: (TS28, RT-PCR)
- Bdnf (brain derived neurotrophic factor): (TS23, RNA in situ) PMID:16602821; (TS28, RNA in situ) PMID:16602821; 4 more
- Bdp1: (TS22, RNA in situ) PMID:14681479
- BE949265: (TS28, RNA in situ) PMID:15226823
- Becn1: (TS23, RNA in situ) PMID:16602821; (TS28, RNA in situ) PMID:16602821
- Bex6: (TS28, knock-in reporter) PMID:24194600
- Bhlhe22: (TS23, RNA in situ) PMID:16602821; (TS27, RNA in situ) PMID:15618518; 3 more
- Bhlhe40: (TS28, knock-in reporter) PMID:24194600
- Bicc1: (TS28, RNA in situ) PMID:16602821; (TS23, RNA in situ) PMID:16602821
- Bicd2 (BICD cargo adaptor 2): (TS23, RNA in situ) PMID:16602821; (TS28, RNA in situ) PMID:16602821
- Bicdl1 (BICD family like cargo adaptor 1): (TS28, knock-in reporter) PMID:24194600
- Bicral: (TS22, RNA in situ) PMID:14681479
- Bid: (TS28, RT-PCR)
- Bin1: (TS23, RNA in situ) PMID:16602821; (TS28, RNA in situ) PMID:16602821
- Birc5: (TS22, RNA in situ) PMID:21440680; (TS22, RNA in situ) PMID:14681479
- Blk: (TS28, RNA in situ) PMID:16602821; (TS23, RNA in situ) PMID:16602821
- Bloc1s6: (TS28, western) PMID:19546860
- Bltp1: (TS28, knock-in reporter) PMID:24194600
- Bmal1: (TS27, RNA in situ) PMID:15618518; (TS28, western) PMID:41501308
- Bmerb1: (TS28, RT-PCR) PMID:25099998
- Bmi1: (TS22, RNA in situ) PMID:14681479; (TS23, RNA in situ) PMID:16602821; 3 more
- Bmp1: (TS28, RNA in situ) PMID:16602821; (TS23, RNA in situ) PMID:16602821
- Bmp15 (bone morphogenetic protein 15): (TS28, RNA in situ) PMID:16602821; (TS23, RNA in situ) PMID:16602821
- Bmp2: (TS28, RNA in situ) PMID:16602821
- Bmp3 (bone morphogenetic protein 3): (TS23, RNA in situ) PMID:16602821; (TS28, RNA in situ) PMID:16602821
- Bmp4: (TS22, RNA in situ) PMID:14681479; (TS28, RNA in situ) PMID:16602821; 1 more
- Bmp5: (TS28, RNA in situ) PMID:16602821
- Bmp6: (TS28, RNA in situ) PMID:15226823; (TS28, RNA in situ) PMID:16602821; 2 more
- Bmp7: (TS28, RNA in situ) PMID:16602821; (TS23, RNA in situ) PMID:16602821
- Bmp8a: (TS28, RT-PCR)
- Bmpr1a (bone morphogenetic protein receptor, type 1A): (TS28, RNA in situ) PMID:16602821; (TS22, RNA in situ) PMID:14681479; 1 more
- Bmpr1b: (TS28, RNA in situ) PMID:16602821; (TS23, RNA in situ) PMID:16602821
- Bmpr2 (bone morphogenetic protein receptor type 2): (TS28, RNA in situ) PMID:16602821; (TS23, RNA in situ) PMID:16602821
- Bmx: (TS23, RNA in situ) PMID:16602821; (TS28, RNA in situ) PMID:16602821
- Bmyc: (TS28, RNA in situ) PMID:16602821; (TS23, RNA in situ) PMID:16602821
- Bnip3: (TS28, RNA in situ) PMID:16602821; (TS23, RNA in situ) PMID:16602821
- Bnip3l: (TS23, RNA in situ) PMID:16602821; (TS22, RNA in situ) PMID:14681479; 1 more
- Boc: (TS24, RNA in situ) PMID:11891987; (TS22, RNA in situ) PMID:11891987; 6 more
- Bok: (TS28, RNA in situ) PMID:16602821; (TS23, RNA in situ) PMID:16602821
- Bola1: (TS28, knock-in reporter) PMID:24194600
- Borcs6: (TS28, knock-in reporter) PMID:24194600
- Borcs8: (TS28, knock-in reporter) PMID:24194600
- Bpifa2: (TS23, RNA in situ) PMID:16602821; (TS28, RNA in situ) PMID:16602821
- Bpnt2: (TS26, knock-in reporter) PMID:18695242
- Bptf (bromodomain PHD finger transcription factor): (TS23, RNA in situ) PMID:16602821; (TS28, RNA in situ) PMID:16602821
- Braf: (TS28, RT-PCR); (TS28, northern) PMID:1690378
- Brap: (TS28, RNA in situ) PMID:16602821; (TS23, RNA in situ) PMID:16602821
- Brca1: (TS21, RNA in situ) PMID:11170347; (TS28, RT-PCR)
- Brca2: (TS28, RT-PCR)
- Brd2: (TS27, RNA in situ) PMID:15618518
- Brd3: (TS27, RNA in situ) PMID:15618518
- Brd4: (TS27, RNA in situ) PMID:15618518
- Brd7: (TS28, RNA in situ) PMID:16602821; (TS23, RNA in situ) PMID:16602821
- Brdt: (TS28, RNA in situ) PMID:16602821; (TS23, RNA in situ) PMID:16602821
- Brms1: (TS28, knock-in reporter) PMID:24194600
- Brpf1: (TS27, RNA in situ) PMID:15618518
- Brwd1: (TS28, northern) PMID:12359327; (TS22, RNA in situ) PMID:14681479; 1 more
- Bsg: (TS28, northern) PMID:9572580; (TS28, RNA in situ) PMID:9572580
- Bsn: (TS23, RNA in situ) PMID:16602821; (TS28, RNA in situ) PMID:16602821
- Bst1: (TS28, RT-PCR) PMID:28340569
- Btbd17: (TS23, RNA in situ) PMID:16602821; (TS28, RNA in situ) PMID:16602821
- Btbd3 (BTB domain containing 3): (TS28, knock-in reporter) PMID:24194600
- Btbd8 (BTB domain containing 8): (TS28, western) PMID:29262337; (TS28, RNA in situ) PMID:16602821; 2 more
- Btf3: (TS27, RNA in situ) PMID:15618518
- Btf3l4 (basic transcription factor 3-like 4): (TS22, RNA in situ) PMID:14681479
- Btg1: (TS28, RNA in situ) PMID:15226823; (TS28, RNA in situ) PMID:16602821; 1 more
- Btg2: (TS28, knock-in reporter) PMID:24194600
- Btg3: (TS22, RNA in situ) PMID:12466854; (TS22, RNA in situ) PMID:14681479; 2 more
- Btg4: (TS28, RNA in situ) PMID:16602821; (TS23, RNA in situ) PMID:16602821
- Btrc: (TS28, knock-in reporter) PMID:24194600; (TS23, RNA in situ) PMID:21267068
- Bub1: (TS22, RNA in situ) PMID:21440680; (TS22, RNA in situ) PMID:14681479
- Bub1b: (TS22, RNA in situ) PMID:21440680; (TS22, RNA in situ) PMID:14681479
- Bzw2: (TS28, knock-in reporter) PMID:24194600
- C030029H13Rik: (TS28, RNA in situ) PMID:16901643; (TS26, RT-PCR) PMID:16901643; 2 more
- C130023C23Rik: (TS23, RNA in situ) PMID:16602821; (TS28, RNA in situ) PMID:16602821
- C130051G18Rik: (TS23, RNA in situ) PMID:16602821; (TS28, RNA in situ) PMID:16602821
- C130057M05Rik: (TS23, RNA in situ) PMID:16602821; (TS28, RNA in situ) PMID:16602821
- C130073F10Rik: (TS23, RNA in situ) PMID:21267068
- C1qb: (TS28, knock-in reporter) PMID:24194600
- C1ql1: (TS28, RT-PCR) PMID:20525073
- C1ql2: (TS28, RT-PCR) PMID:20525073
- C1ql3: (TS28, RT-PCR) PMID:20525073
- C1qtnf4: (TS28, RNA in situ) PMID:15226823
- C1qtnf5: (TS28, knock-in reporter) PMID:24194600
- C1qtnf7: (TS28, knock-in reporter) PMID:24194600
- C2cd2: (TS22, RNA in situ) PMID:12466854
- C8b: (TS28, knock-in reporter) PMID:24194600
- C9orf72: (TS28, knock-in reporter) PMID:24194600
- Ca1: (TS22, RNA in situ) PMID:14681479
- Ca10 (carbonic anhydrase 10): (TS22, RNA in situ) PMID:14681479
- Ca11: (TS22, RNA in situ) PMID:14681479
- Ca12: (TS28, RNA in situ) PMID:16602821
- Ca15 (carbonic anhydrase 15): (TS22, RNA in situ) PMID:14681479
- Ca2: (TS22, RNA in situ) PMID:14681479
- Ca7: (TS28, knock-in reporter) PMID:24194600
- Ca8: (TS22, RNA in situ) PMID:17626619; (TS22, RNA in situ) PMID:14681479; 5 more
- Ca9: (TS28, immunohistochemistry) PMID:15385577
- Cab39l: (TS28, RNA in situ) PMID:16602821; (TS28, knock-in reporter) PMID:24194600; 1 more
- Cables1 (CDK5 and Abl enzyme substrate 1): (TS28, RNA in situ) PMID:16602821; (TS23, RNA in situ) PMID:16602821
- Cabp1: (TS28, knock-in reporter) PMID:24194600
- Cabp4 (calcium binding protein 4): (TS28, RNA in situ) PMID:15226823
- Cacna1a: (TS28, northern) PMID:9060410; (TS28, RT-PCR) PMID:17291689; 2 more
- Cacna1b: (TS28, RT-PCR) PMID:20188150; (TS28, RT-PCR) PMID:24453333
- Cacna1c (calcium channel, voltage-dependent, L type, alpha 1C subunit): (TS28, knock-in reporter); (TS28, RT-PCR) PMID:24453333; 2 more
- Cacna1d (calcium channel, voltage-dependent, L type, alpha 1D subunit): (TS28, RT-PCR) PMID:24453333; (TS28, RT-PCR) PMID:20188150
- Cacna1e: (TS28, RT-PCR) PMID:24453333; (TS28, RT-PCR) PMID:20188150
- Cacna1f: (TS28, RT-PCR) PMID:24453333
- Cacna1g: (TS23, RNA in situ) PMID:16602821; (TS28, RNA in situ) PMID:16602821
- Cacna1s: (TS28, RT-PCR) PMID:24453333; (TS23, RNA in situ) PMID:16602821; 2 more
- Cacna2d1: (TS28, RT-PCR) PMID:20188150; (TS28, RT-PCR) PMID:24453333
- Cacna2d2: (TS28, RT-PCR) PMID:24453333; (TS28, RT-PCR) PMID:20188150; 3 more
- Cacna2d3: (TS28, RT-PCR) PMID:24453333; (TS28, RT-PCR) PMID:20188150; 2 more
- Cacna2d4: (TS28, RT-PCR) PMID:24453333; (TS28, RT-PCR) PMID:20188150
- Cacnb1: (TS28, RT-PCR) PMID:24453333; (TS28, RT-PCR) PMID:20188150
- Cacnb2 (calcium channel, voltage-dependent, beta 2 subunit): (TS28, knock-in reporter) PMID:24194600; (TS28, RT-PCR) PMID:23055939; 2 more
- Cacnb3: (TS28, RT-PCR) PMID:20188150; (TS28, RT-PCR); 1 more
- Cacnb4: (TS25, RNA in situ) PMID:9530629; (TS28, western) PMID:24453333; 4 more
- Cacng1: (TS28, RNA in situ) PMID:16602821; (TS23, RNA in situ) PMID:16602821
- Cacng2: (TS28, knock-in reporter) PMID:24194600
- Cacng3: (TS28, RNA in situ) PMID:16602821; (TS28, knock-in reporter); 2 more
- Cacng4: (TS28, RT-PCR); (TS28, knock-in reporter)
- Cacng5: (TS28, RNA in situ) PMID:16602821; (TS23, RNA in situ) PMID:16602821
- Cacng6: (TS23, RNA in situ) PMID:16602821; (TS28, RNA in situ) PMID:16602821
- Cacng7: (TS23, RNA in situ) PMID:16602821; (TS28, RNA in situ) PMID:16602821
- Cacng8: (TS23, RNA in situ) PMID:16602821; (TS28, RNA in situ) PMID:16602821
- Cad: (TS22, RNA in situ) PMID:14681479
- Cadm1 (cell adhesion molecule 1): (TS24, western) PMID:15862624; (TS23, RNA in situ) PMID:16602821; 7 more
- Cadm3: (TS28, immunohistochemistry) PMID:15893517; (TS28, knock-in reporter) PMID:19036974
- Cadps: (TS28, RNA in situ) PMID:16602821; (TS24, immunohistochemistry) PMID:16506193; 3 more
- Cadps2: (TS28, immunohistochemistry) PMID:14715936; (TS27, RT-PCR) PMID:17428348; 11 more
- Calb1: (TS25, RT-PCR) PMID:11685543; (TS23, immunohistochemistry) PMID:18522874; 29 more
- Calb2: (TS28, western) PMID:26695618; (TS28, RNA in situ) PMID:16602821; 5 more
- Calca: (TS25, RNA in situ) PMID:19062206
- Calcb (calcitonin-related polypeptide, beta): (TS25, RNA in situ) PMID:19062206
- Calcr: (TS28, knock-in reporter)
- Calm1: (TS22, RNA in situ) PMID:14681479; (TS23, RNA in situ) PMID:16602821; 1 more
- Calm2 (calmodulin 2): (TS22, RNA in situ) PMID:14681479
- Calm3: (TS22, RNA in situ) PMID:14681479
- Caln1: (TS27, northern) PMID:11286509; (TS23, northern) PMID:11286509; 5 more
- Calr: (TS28, western) PMID:20015956
- Calu: (TS28, immunohistochemistry) PMID:22178608; (TS23, RNA in situ) PMID:16602821; 5 more
- Camk1: (TS28, knock-in reporter) PMID:24194600; (TS28, RNA in situ) PMID:16602821; 1 more
- Camk1d: (TS28, RNA in situ) PMID:15226823
- Camk1g: (TS28, RNA in situ) PMID:16602821; (TS23, RNA in situ) PMID:16602821
- Camk2a: (TS23, RNA in situ) PMID:16602821; (TS28, RT-PCR); 1 more
- Camk2b (calcium/calmodulin-dependent protein kinase II, beta): (TS28, RT-PCR); (TS23, RNA in situ) PMID:16602821; 1 more
- Camk2d: (TS23, RNA in situ) PMID:16602821; (TS28, RNA in situ) PMID:15226823; 1 more
- Camk2g: (TS28, RNA in situ) PMID:16602821; (TS23, RNA in situ) PMID:16602821; 1 more
- Camk2n1 (calcium/calmodulin-dependent protein kinase II inhibitor 1): (TS21, RNA in situ) PMID:20693275; (TS28, RT-PCR) PMID:20693275
- Camk2n1os: (TS28, RT-PCR) PMID:20693275
- Camk4: (TS28, RT-PCR); (TS28, RNA in situ) PMID:16602821; 1 more
- Camkk1: (TS23, RNA in situ) PMID:16602821; (TS28, RNA in situ) PMID:16602821
- Caml: (TS23, RNA in situ) PMID:16602821; (TS28, RNA in situ) PMID:16602821
- Camta1: (TS28, RT-PCR) PMID:30995482; (TS28, RNA in situ) PMID:16602821; 1 more
- Camta2: (TS28, knock-in reporter) PMID:24194600; (TS23, RNA in situ) PMID:21267068
- Canx (calnexin): (TS28, western) PMID:20568244
- Cap1: (TS23, RNA in situ) PMID:16602821; (TS28, RNA in situ) PMID:16602821
- Capg: (TS28, RNA in situ) PMID:16602821; (TS23, RNA in situ) PMID:16602821
- Capn15: (TS27, knock-in reporter) PMID:32885237
- Capn5: (TS28, knock-in reporter); (TS28, RT-PCR)
- Capn7: (TS28, knock-in reporter); (TS28, RT-PCR)
- Caprin1: (TS28, RNA in situ) PMID:16602821; (TS23, RNA in situ) PMID:16602821
- Carf: (TS28, western) PMID:20519520
- Carm1: (TS23, RNA in situ) PMID:16602821; (TS28, RNA in situ) PMID:16602821
- Carns1: (TS22, RNA in situ) PMID:14681479
- Cars1: (TS22, RNA in situ) PMID:14681479
- Cartpt: (TS28, RNA in situ) PMID:15226823
- Casc3: (TS28, knock-in reporter) PMID:24194600
- Cask: (TS22, RNA in situ) PMID:14681479
- Caskin1: (TS28, knock-in reporter) PMID:24194600
- Caskin2: (TS28, knock-in reporter) PMID:24194600
- Casp12: (TS28, knock-in reporter); (TS28, RT-PCR)
- Casp2: (TS28, RT-PCR)
- Casp3: (TS28, western) PMID:28588446; (TS21, immunohistochemistry) PMID:31586559; 7 more
- Casp6: (TS23, RNA in situ) PMID:16602821; (TS28, RNA in situ) PMID:16602821
- Casp8: (TS23, RNA in situ) PMID:16602821; (TS28, RNA in situ) PMID:16602821
- Casq2: (TS28, knock-in reporter) PMID:24194600
- Casr (calcium-sensing receptor): (TS28, RNA in situ) PMID:16602821; (TS23, RNA in situ) PMID:16602821
- Cast: (TS28, knock-in reporter) PMID:24194600
- Casz1: (TS28, knock-in reporter) PMID:24194600
- Cat: (TS22, RNA in situ) PMID:14681479
- Cavin3: (TS28, knock-in reporter) PMID:24194600
- Cbfa2t2: (TS22, RNA in situ) PMID:14681479
- Cbfa2t3: (TS23, RNA in situ) PMID:16602821; (TS28, RNA in situ) PMID:16602821
- Cbfb: (TS22, RNA in situ) PMID:14681479; (TS28, RT-PCR) PMID:19121369
- Cbln1: (TS23, RNA in situ) PMID:16930405; (TS23, RNA in situ) PMID:16602821; 10 more
- Cbln2: (TS28, northern) PMID:16930405; (TS28, RNA in situ) PMID:16602821; 3 more
- Cbln3: (TS28, knock-in reporter) PMID:24194600; (TS28, RNA in situ) PMID:16602821; 4 more
- Cbln4: (TS28, RT-PCR) PMID:16930405; (TS28, RNA in situ) PMID:16602821; 3 more
- Cbr1: (TS22, RNA in situ) PMID:14681479; (TS22, RNA in situ) PMID:12466854
- Cbr3: (TS22, RNA in situ) PMID:12466854
- Cbs: (TS22, RNA in situ) PMID:14681479; (TS28, immunohistochemistry) PMID:12588964; 2 more
- Cbx1: (TS22, RNA in situ) PMID:14681479; (TS28, northern)
- Cbx2: (TS26, RNA in situ) PMID:16786585; (TS21, RNA in situ) PMID:16786585; 1 more
- Cbx3: (TS28, northern)
- Cbx4: (TS26, RNA in situ) PMID:16786585
- Cbx5: (TS23, RNA in situ) PMID:16602821; (TS28, RNA in situ) PMID:16602821; 1 more
- Cbx7: (TS26, RNA in situ) PMID:16786585
- Cbx8: (TS26, RNA in situ) PMID:16786585
- Ccdc141: (TS28, RNA in situ) PMID:20956536
- Ccdc163: (TS28, RNA in situ) PMID:16602821; (TS23, RNA in situ) PMID:16602821
- Ccdc180: (TS28, knock-in reporter) PMID:24194600
- Ccdc28a: (TS28, knock-in reporter) PMID:24194600
- Ccdc43: (TS28, RNA in situ) PMID:15226823
- Ccdc50: (TS28, RT-PCR) PMID:33277610
- Ccdc88c: (TS28, knock-in reporter) PMID:28746879
- Ccdc91: (TS23, RNA in situ) PMID:16602821; (TS28, RNA in situ) PMID:16602821
- Ccdc92: (TS28, knock-in reporter) PMID:24194600
- Cck: (TS28, RNase protection) PMID:2011497; (TS22, RNA in situ) PMID:17953485; 5 more
- Cckbr: (TS23, RNA in situ) PMID:16602821; (TS28, RNA in situ) PMID:16602821
- Ccl12: (TS28, RNA in situ) PMID:16602821; (TS23, RNA in situ) PMID:16602821
- Ccl17 (C-C motif chemokine ligand 17): (TS23, RNA in situ) PMID:16602821; (TS28, RNA in situ) PMID:16602821
- Ccl2: (TS23, RNA in situ) PMID:16602821; (TS28, RNA in situ) PMID:16602821
- Ccl25: (TS28, RNA in situ) PMID:16602821; (TS23, RNA in situ) PMID:16602821
- Ccl26: (TS28, knock-in reporter) PMID:24194600
- Ccl4: (TS28, RNA in situ) PMID:16602821
- Ccl5: (TS23, RNA in situ) PMID:16602821; (TS28, RNA in situ) PMID:16602821
- Ccl6: (TS28, RNA in situ) PMID:15226823
- Ccl7: (TS23, RNA in situ) PMID:16602821; (TS28, RNA in situ) PMID:16602821
- Ccl9: (TS28, RT-PCR)
- Ccn1: (TS22, RNA in situ) PMID:14681479
- Ccn3: (TS23, RNA in situ) PMID:16602821; (TS28, RNA in situ) PMID:16602821
- Ccna2 (cyclin A2): (TS22, RNA in situ) PMID:14681479; (TS28, RT-PCR); 2 more
- Ccnb1: (TS22, RNA in situ) PMID:21440680; (TS28, RT-PCR); 3 more
- Ccnb2: (TS22, RNA in situ) PMID:21440680
- Ccnc: (TS23, RNA in situ) PMID:16602821; (TS28, RNA in situ) PMID:16602821
- Ccnd1: (TS23, RNA in situ) PMID:16602821; (TS25, RT-PCR) PMID:11756505; 4 more
- Ccnd2 (cyclin D2): (TS28, RNA in situ) PMID:15226823; (TS28, RNA in situ) PMID:10101126; 11 more
- Ccnd3: (TS28, RNA in situ) PMID:16602821; (TS23, RNA in situ) PMID:16602821
- Ccndbp1: (TS28, RT-PCR)
- Ccne1: (TS22, RNA in situ) PMID:20863901; (TS22, immunohistochemistry) PMID:20863901; 1 more
- Ccng1 (cyclin G1): (TS28, RT-PCR)
- Ccnh: (TS27, RT-PCR) PMID:18603407; (TS26, RT-PCR) PMID:18603407; 1 more
- Ccni: (TS26, RT-PCR) PMID:18603407; (TS28, RT-PCR) PMID:18603407; 1 more
- Ccnk: (TS28, RNA in situ) PMID:15226823
- Ccnl2 (cyclin L2): (TS22, RNA in situ) PMID:14681479
- Ccnt1: (TS23, RNA in situ) PMID:16602821; (TS28, RNA in situ) PMID:16602821
- Ccnt2: (TS28, knock-in reporter) PMID:24194600
- Ccr1l1: (TS28, RT-PCR)
- Ccr2: (TS28, RT-PCR)
- Ccr4 (C-C motif chemokine receptor 4): (TS28, RNA in situ) PMID:16602821; (TS23, RNA in situ) PMID:16602821
- Ccr5: (TS28, RT-PCR); (TS28, RNA in situ) PMID:16602821; 1 more
- Ccr6: (TS23, RNA in situ) PMID:16602821; (TS28, RNA in situ) PMID:16602821
- Ccr7 (C-C motif chemokine receptor 7): (TS28, RNA in situ) PMID:16602821; (TS23, RNA in situ) PMID:16602821
- Ccr8: (TS28, RNA in situ) PMID:16602821
- Ccr9: (TS28, RNA in situ) PMID:16602821; (TS23, RNA in situ) PMID:16602821
- Ccrl2: (TS23, RNA in situ) PMID:16602821; (TS28, RNA in situ) PMID:16602821
- Cct8: (TS22, RNA in situ) PMID:12466854
- Ccz1: (TS28, RNA in situ) PMID:15226823
- Cd164: (TS21, RNA in situ) PMID:10491205
- Cd2 (CD2 antigen): (TS28, RT-PCR)
- Cd200: (TS23, RNA in situ) PMID:16602821; (TS28, RNA in situ) PMID:16602821
- Cd200r1: (TS28, RNA in situ) PMID:16602821; (TS23, RNA in situ) PMID:16602821
- Cd22: (TS28, RT-PCR)
- Cd247: (TS28, RNA in situ) PMID:16602821; (TS23, RNA in situ) PMID:16602821; 1 more
- Cd248: (TS28, knock-in reporter) PMID:24194600
- Cd38: (TS22, RNA in situ) PMID:14681479; (TS28, RT-PCR); 1 more
- Cd4: (TS28, RT-PCR)
- Cd40: (TS28, RT-PCR)
- Cd44: (TS28, RT-PCR)
- Cd47: (TS28, RT-PCR); (TS28, RNA in situ) PMID:25288019; 2 more
- Cd53: (TS28, RT-PCR)
- Cd55: (TS28, RT-PCR)
- Cd5l: (TS28, RNA in situ) PMID:16602821; (TS23, RNA in situ) PMID:16602821
- Cd7: (TS28, RT-PCR)
- Cd79b (CD79B antigen): (TS28, RT-PCR)
- Cd81: (TS22, RNA in situ) PMID:14681479
- Cd86: (TS23, RNA in situ) PMID:16602821; (TS28, RNA in situ) PMID:16602821
- Cd9: (TS28, immunohistochemistry) PMID:8838570
- Cd99l2: (TS28, RNA in situ) PMID:12706889
- Cdan1: (TS28, knock-in reporter) PMID:24194600
- Cdc14a: (TS28, knock-in reporter) PMID:24194600; (TS22, RNA in situ) PMID:14681479
- Cdc16: (TS27, western) PMID:34942119; (TS28, western) PMID:34942119
- Cdc20 (cell division cycle 20): (TS28, knock-in reporter) PMID:24194600; (TS27, western) PMID:34942119; 2 more
- Cdc23: (TS27, western) PMID:34942119; (TS28, western) PMID:34942119
- Cdc27: (TS27, western) PMID:34942119; (TS28, western) PMID:34942119
- Cdc34: (TS28, knock-in reporter) PMID:24194600
- Cdc42: (TS28, RT-PCR); (TS23, RNA in situ) PMID:21267068; 2 more
- Cdc42bpa: (TS28, RT-PCR) PMID:30995482
- Cdc42ep1: (TS23, RNA in situ) PMID:16602821; (TS28, RNA in situ) PMID:16602821
- Cdc42ep4: (TS23, RNA in situ) PMID:16602821; (TS28, RNA in situ) PMID:16602821
- Cdc45: (TS23, RNA in situ) PMID:16602821; (TS22, RNA in situ) PMID:21440680; 3 more
- Cdc6: (TS28, RNA in situ) PMID:16602821; (TS23, RNA in situ) PMID:16602821
- Cdc73: (TS23, RNA in situ) PMID:16602821; (TS28, RNA in situ) PMID:16602821
- Cdca2: (TS28, RNA in situ) PMID:15226823
- Cdca3: (TS22, RNA in situ) PMID:21440680
- Cdca5 (cell division cycle associated 5): (TS28, knock-in reporter) PMID:24194600; (TS22, RNA in situ) PMID:21440680; 1 more
- Cdca7 (cell division cycle associated 7): (TS26, RT-PCR) PMID:15018818; (TS22, RNA in situ) PMID:14681479; 1 more
- Cdca7l: (TS22, RNA in situ) PMID:21440680
- Cdh1 (cadherin 1): (TS21, immunohistochemistry) PMID:1295725; (TS28, RNA in situ) PMID:16602821; 2 more
- Cdh10: (TS22, RNA in situ) PMID:14681479; (TS28, knock-in reporter) PMID:24194600
- Cdh11 (cadherin 11): (TS28, northern) PMID:9675053; (TS23, RNA in situ) PMID:16602821; 2 more
- Cdh12 (cadherin 12): (TS27, western) PMID:9122206; (TS28, western) PMID:9122206
- Cdh13: (TS22, RNA in situ) PMID:14681479; (TS22, RNA in situ) PMID:17953485
- Cdh15: (TS28, RNA in situ) PMID:16602821; (TS28, northern) PMID:9675053; 1 more
- Cdh18: (TS28, RNA in situ) PMID:16602821
- Cdh2 (cadherin 2): (TS26, RT-PCR) PMID:16687575; (TS28, RT-PCR) PMID:16687575; 4 more
- Cdh20: (TS23, RNA in situ) PMID:16602821; (TS28, RNA in situ) PMID:16602821; 1 more
- Cdh22: (TS28, RNA in situ) PMID:16602821; (TS28, northern) PMID:10398531; 2 more
- Cdh3: (TS28, RNA in situ) PMID:16602821
- Cdh4: (TS28, RNA in situ) PMID:16602821; (TS28, knock-in reporter) PMID:24194600; 2 more
- Cdh5: (TS22, RNA in situ) PMID:14681479; (TS23, RNA in situ) PMID:16602821; 1 more
- Cdh6: (TS22, RNA in situ) PMID:14681479; (TS28, northern) PMID:9675053; 2 more
- Cdh8: (TS28, RT-PCR) PMID:22860215; (TS22, RNA in situ) PMID:17953485; 3 more
- Cdh9: (TS22, RNA in situ) PMID:14681479
- Cdhr1 (cadherin-related family member 1): (TS22, RNA in situ) PMID:21440680
- Cdk1: (TS22, RNA in situ) PMID:14681479; (TS22, RNA in situ) PMID:21440680
- Cdk11b: (TS22, RNA in situ) PMID:14681479
- Cdk14: (TS22, RNA in situ) PMID:14681479
- Cdk17: (TS23, RNA in situ) PMID:16602821; (TS28, RNA in situ) PMID:16602821
- Cdk2: (TS22, RNA in situ) PMID:21440680; (TS22, RNA in situ) PMID:14681479
- Cdk4: (TS23, RNA in situ) PMID:16602821; (TS22, RT-PCR) PMID:16679559; 3 more
- Cdk5: (TS26, RT-PCR) PMID:18603407; (TS28, RT-PCR); 5 more
- Cdk5r1: (TS22, RNA in situ) PMID:14681479; (TS28, RNA in situ) PMID:16602821; 2 more
- Cdk5r2: (TS28, northern) PMID:10923673; (TS28, western) PMID:10923673; 1 more
- Cdk5rap2: (TS28, RNA in situ) PMID:16602821; (TS23, RNA in situ) PMID:16602821
- Cdk6 (cyclin dependent kinase 6): (TS23, RNA in situ) PMID:16602821; (TS28, RNA in situ) PMID:16602821
- Cdk9: (TS28, knock-in reporter) PMID:24194600
- Cdkl3: (TS23, RNA in situ) PMID:20347982; (TS28, RNA in situ) PMID:20347982; 2 more
- Cdkl5: (TS28, western) PMID:18701457; (TS28, immunohistochemistry) PMID:18701457; 1 more
- Cdkn1a: (TS28, RNA in situ) PMID:16602821; (TS28, knock-in reporter) PMID:24194600; 4 more
- Cdkn1b: (TS23, RNA in situ) PMID:16602821; (TS24, RNA in situ) PMID:15226823; 2 more
- Cdkn1c: (TS22, RNA in situ) PMID:14681479; (TS23, RNA in situ) PMID:16602821; 3 more
- Cdkn2a: (TS28, RNA in situ) PMID:16602821; (TS23, RNA in situ) PMID:16602821; 1 more
- Cdkn2b: (TS28, RNA in situ) PMID:16602821; (TS23, RNA in situ) PMID:16602821
- Cdkn2c: (TS23, RNA in situ) PMID:16602821; (TS28, RNA in situ) PMID:16602821
- Cdkn2d: (TS28, RNA in situ) PMID:16602821; (TS23, RNA in situ) PMID:16602821
- Cdnf: (TS28, RT-PCR) PMID:17611540
- Cdo1: (TS22, RNA in situ) PMID:14681479
- Cdon: (TS23, RNA in situ) PMID:16602821; (TS28, RNA in situ) PMID:16602821
- Cdr1os: (TS28, RT-PCR) PMID:29887379
- Cdr2: (TS23, RNA in situ) PMID:16602821; (TS28, RNA in situ) PMID:16602821
- Cds2 (CDP-diacylglycerol synthase 2): (TS23, RNA in situ) PMID:16602821; (TS28, RNA in situ) PMID:16602821; 1 more
- Cdx2: (TS28, RT-PCR)
- Ceacam1: (TS23, RNA in situ) PMID:16602821; (TS28, RNA in situ) PMID:16602821
- Ceacam14: (TS23, RNA in situ) PMID:16602821; (TS28, RNA in situ) PMID:16602821
- Cebpa: (TS28, RNA in situ) PMID:15226823
- Cebpz: (TS28, RT-PCR)
- Celf2: (TS28, RNA in situ) PMID:16602821; (TS23, RNA in situ) PMID:16602821
- Celf4: (TS28, northern) PMID:12438720; (TS28, RT-PCR) PMID:12438720
- Celsr2: (TS28, RT-PCR); (TS28, knock-in reporter)
- Celsr3: (TS28, RNA in situ) PMID:16602821; (TS23, RNA in situ) PMID:16602821; 1 more
- Cemip: (TS23, RNA in situ) PMID:16602821; (TS28, RNA in situ) PMID:16602821
- Cemip2 (cell migration inducing hyaluronidase 2): (TS22, RNA in situ) PMID:14681479; (TS22, RNA in situ) PMID:17953485
- Cenpu: (TS27, RNA in situ) PMID:23724000; (TS28, RNA in situ) PMID:23724000
- Cep120: (TS28, RNA in situ) PMID:16602821; (TS23, RNA in situ) PMID:16602821
- Cep126: (TS28, knock-in reporter) PMID:24194600
- Cep152: (TS28, western) PMID:35259752
- Cep164: (TS28, knock-in reporter) PMID:24194600; (TS28, RNA in situ) PMID:15226823
- Cep250 (centrosomal protein 250): (TS28, RT-PCR)
- Cep295nl: (TS28, RT-PCR) PMID:16985004; (TS27, RNA in situ) PMID:16985004; 1 more
- Cep83: (TS28, knock-in reporter) PMID:24194600
- Cep97: (TS28, knock-in reporter) PMID:24194600
- Cer1 (cerberus 1, DAN family BMP antagonist): (TS28, RT-PCR)
- Cers5: (TS28, knock-in reporter) PMID:24194600
- Ces2g: (TS22, RNA in situ) PMID:14681479
- Cfap251: (TS28, RNA in situ) PMID:15226823
- Cfap276: (TS28, RT-PCR) PMID:31199454; (TS28, western) PMID:31199454
- Cfap298: (TS22, RNA in situ) PMID:12466854
- Cfap410: (TS27, RT-PCR) PMID:40933646; (TS22, RNA in situ) PMID:12466854; 2 more
- Cfap68: (TS28, knock-in reporter) PMID:24194600
- Cfap69 (cilia and flagella associated protein 69): (TS28, knock-in reporter) PMID:24194600
- Cfdp1: (TS24, RNA in situ) PMID:10415329; (TS28, RNA in situ) PMID:16602821; 1 more
- Cfh: (TS23, RNA in situ) PMID:16602821; (TS28, RNA in situ) PMID:16602821
- Cfl1: (TS28, RT-PCR) PMID:21406566; (TS28, western) PMID:17875668
- Cflar: (TS23, RNA in situ) PMID:16602821; (TS28, RNA in situ) PMID:16602821
- Cftr: (TS28, RT-PCR)
- Chac1: (TS28, western) PMID:22445366
- Chaf1b: (TS22, RNA in situ) PMID:14681479; (TS22, RNA in situ) PMID:12466854
- Chat: (TS28, RNA in situ) PMID:16602821; (TS23, RNA in situ) PMID:16602821
- Chchd3: (TS23, RNA in situ) PMID:16602821; (TS28, RNA in situ) PMID:16602821
- Chd2: (TS22, RNA in situ) PMID:14681479; (TS28, RNA in situ) PMID:30277262; 1 more
- Chd4: (TS28, knock-in reporter) PMID:24194600
- Chd5: (TS28, RT-PCR) PMID:24120991
- Chd7: (TS28, RNA in situ) PMID:16602821; (TS28, RNA in situ) PMID:30277262; 2 more

Structure: cerebellum
Identifier: EMAPA:17787
Parent terms: part of metencephalon alar plate
Child terms with annotated genes: cerebellum intraventricular portion (20); rest of cerebellum (632); cerebellum dorsal part (4); cerebellum lateral part (7); cerebellum layer (1321); cerebellum vermis (37); cerebellar hemisphere (12); cerebellum lobe (10); cerebellum white matter (159); cerebellum Purkinje cell cluster (45); cerebellum gray matter (922); cerebellum lobule (32); cerebellum fissure (1)
